Organism: Xenopus tropicalis
Source: Alliance of Genome Resources disease annotations
Evidence codes: IEA electronic annotation

Associated genes (1):
- kit (KIT proto-oncogene receptor tyrosine kinase): marker via orthology, IEA based on KIT (Hsa)

Disease: oxyphilic adenoma
A usually benign glandular tumor composed of oxyphil cells, large cells with small irregular nuclei and dense acidophilic granules due to the presence of abundant MITOCHONDRIA. Oxyphil cells, also known as oncocytes, are found in oncocytomas of the kidney, salivary glands, and endocrine glands. In the thyroid gland, oxyphil cells are known as Hurthle cells and Askanazy cells.
Identifier: DOID:5389
Synonyms: follicular adenoma, oxyphilic cell; Huerthle cell tumor; Hurthle Cell Tumor; oncocytoma
Parent terms: is a endocrine organ benign neoplasm; is a adenoma
